microRNA set: L3HYPDH
Species: Homo sapiens
Database: miEAA, miRTarBase mature

microRNAs (1):
hsa-miR-124-3p
